regulation of myelination
Homo sapiens, Harmonizome dataset GO Biological Process Annotations 2023

Any process that modulates the frequency, rate or extent of the formation of a myelin sheath around nerve axons. (Gene Ontology, GO_0031641)

Link: http://amigo.geneontology.org/amigo/term/GO_0031641
Set type: biological process
Association: gene-biological process associations from curated gene annotations
Measurement: association by literature curation

Genes (26):
CST7, DICER1, EGR2, EIF2AK3, HES5, ITGAX, JAM2, KIF14, LGI4, MYRF, NCMAP, NKX6-2, NRDC, NSUN5, PARD3, PTN, PTPRZ1, RNF10, SIRT2, TENM4, TMEM98, TNFRSF1B, TNFRSF21, TPPP, TYMP,
ZPR1
